Organism: Caenorhabditis elegans
Source: Gene Ontology annotations
Aspect: biological process
Evidence codes: IGI genetic interaction; IMP mutant phenotype; TAS traceable author statement

Genes annotated directly (17):
- apc-1 (Anaphase-promoting complex subunit 1): involved in, IMP PMID:11832245
- emb-27 (Cell division cycle protein 16 homolog): involved in, IMP PMID:11832245
- emb-30 (Abnormal embryogenesis protein 30): involved in, IMP PMID:11832245
- fzy-1 (WD repeat-containing protein fzy-1): involved in, IMP PMID:11832245
- lin-18 (Inactive tyrosine-protein kinase RYK): involved in, IGI with lin-17 PMID:15649465; IMP PMID:15649465
- lit-1 (Serine/threonine kinase NLK): involved in, IMP PMID:10380924
- mat-1 (Cell division cycle protein 27 homolog): involved in, IMP PMID:11832245
- mat-3 (Cell division cycle protein 23 homolog): involved in, IMP PMID:11832245
- nmy-2 (Myosin-11): involved in, IMP PMID:12588843
- par-1 (Serine/threonine-protein kinase par-1): involved in, TAS PMID:11784094
- par-3 (PDZ domain-containing protein;Partitioning defective protein 3): involved in, IMP PMID:15716356
- par-5 (14-3-3 domain-containing protein;14-3-3-like protein 1): involved in, IMP PMID:11784094
- par-6 (Partitioning defective protein 6): involved in, IMP PMID:15716356
- pod-2 (acetyl-CoA carboxylase;biotin carboxylase): involved in, IMP PMID:14527340
- sep-1 (Separin homolog sep-1): involved in, IMP PMID:11832245
- ubq-2 (Ubiquitin): involved in, IMP PMID:11832245
- wrm-1 (Armadillo repeat-containing protein wrm-1): involved in, IMP PMID:10380924

Complexes and other annotated entities (1):
- Beta-catenin-lit-1 complex: involved in, IMP PMID:10380924

GO term: polarity specification of anterior/posterior axis
Any process resulting in the establishment of polarity along the anterior/posterior axis.
Identifier: GO:0009949
Parent terms: is a specification of axis polarity; part of anterior/posterior axis specification
